# D-aminoacyl-tRNA deacylase activity

Organism: Candida dubliniensis CD36
Source: Gene Ontology annotations
Aspect: molecular function
Evidence codes: IEA electronic annotation

Catalysis of the reaction: a D-aminoacyl-tRNA + H2O = a D-alpha-amino acid + a tRNA + H+.  Removal of a D-amino acid from a charged tRNA.

Genes annotated directly (2):
- DTD2 (D-tyrosyl-tRNA(Tyr) deacylase): enables, IEA
- CD36_82870 (uncharacterized protein): enables, IEA

Identifier: GO:0051499
Parent terms: is a aminoacyl-tRNA deacylase activity
